Transcription factor: chd-7 (Chromodomain and Helicase Domain protein)
Species: Caenorhabditis elegans
Database: TFLink, small- and large-scale evidence

Targets (18):
tasp-1, cyc-2.1, nhl-2, serp-1.1, sre-23, cox-5A, hsp-60, rpl-35, cdc-48.1, rpl-15, mrps-28, mog-4, cct-8, dnj-13, rpl-18A, tag-340, nspc-17, sec-61.G
